Organism: Homo sapiens
Source: miEAA, GO Annotations indirect mature

microRNAs (743):
hsa-let-7a-3p, hsa-miR-23a-3p, hsa-miR-4524b-5p, hsa-miR-7850-5p, hsa-miR-4747-3p, hsa-miR-7703, hsa-miR-5010-3p, hsa-miR-7974, hsa-miR-4793-3p, hsa-miR-25-3p, hsa-miR-6781-3p, hsa-miR-548z, hsa-miR-4279, hsa-miR-519d-3p, hsa-miR-3934-5p, hsa-miR-4761-3p, hsa-miR-101-3p, hsa-miR-7107-5p, hsa-miR-29c-3p, hsa-miR-664b-3p, hsa-miR-125b-2-3p, hsa-miR-130a-3p, hsa-miR-4452, hsa-miR-224-5p, hsa-miR-92b-3p,
hsa-miR-384, hsa-miR-6727-3p, hsa-miR-4257, hsa-miR-4485-5p, hsa-miR-6769b-3p, hsa-miR-30c-2-3p, hsa-miR-3135b, hsa-miR-6504-5p, hsa-miR-6764-3p, hsa-miR-892a, hsa-miR-6837-3p, hsa-miR-362-3p, hsa-miR-6746-5p, hsa-miR-6821-3p, hsa-miR-572, hsa-miR-3613-3p, hsa-miR-136-3p, hsa-miR-8062, hsa-miR-6813-3p, hsa-miR-33a-5p, hsa-miR-6505-3p, hsa-miR-6885-3p, hsa-miR-6888-3p, hsa-miR-3133, hsa-miR-4524b-3p,
hsa-miR-30b-3p, hsa-miR-3678-3p, hsa-miR-940, hsa-miR-3167, hsa-miR-380-3p, hsa-miR-3157-5p, hsa-miR-3916, hsa-miR-34b-3p, hsa-miR-548o-3p, hsa-miR-619-5p, hsa-miR-34a-5p, hsa-miR-555, hsa-miR-4683, hsa-miR-4654, hsa-miR-574-5p, hsa-miR-3924, hsa-miR-4698, hsa-miR-484, hsa-miR-1236-5p, hsa-miR-196b-3p, hsa-miR-19b-3p, hsa-miR-548an, hsa-miR-424-5p, hsa-miR-30b-5p, hsa-miR-627-3p,
hsa-miR-8085, hsa-miR-4667-5p, hsa-miR-504-3p, hsa-miR-6777-5p, hsa-miR-183-5p, hsa-miR-455-3p, hsa-miR-6889-5p, hsa-miR-5689, hsa-miR-8089, hsa-miR-493-5p, hsa-miR-6855-3p, hsa-miR-3926, hsa-miR-6796-5p, hsa-miR-4762-5p, hsa-miR-5585-5p, hsa-miR-4536-3p, hsa-miR-181d-5p, hsa-miR-548at-3p, hsa-miR-3064-5p, hsa-miR-5586-3p, hsa-miR-122-5p, hsa-miR-520c-3p, hsa-miR-4330, hsa-miR-7157-3p, hsa-miR-520e-3p,
hsa-miR-642a-5p, hsa-miR-6776-5p, hsa-miR-135a-5p, hsa-miR-4433a-3p, hsa-miR-6738-3p, hsa-miR-106a-3p, hsa-miR-2909, hsa-miR-8052, hsa-miR-1286, hsa-miR-4666a-5p, hsa-miR-8077, hsa-miR-203a-3p, hsa-miR-302a-3p, hsa-miR-944, hsa-miR-3689a-5p, hsa-let-7f-2-3p, hsa-miR-4296, hsa-miR-495-5p, hsa-miR-7-5p, hsa-miR-153-5p, hsa-miR-6748-3p, hsa-miR-939-5p, hsa-miR-570-3p, hsa-miR-132-3p, hsa-miR-874-3p,
hsa-miR-584-3p, hsa-miR-1229-3p, hsa-miR-4516, hsa-miR-26b-5p, hsa-miR-650, hsa-miR-2277-5p, hsa-miR-548c-3p, hsa-miR-888-5p, hsa-miR-582-3p, hsa-miR-4484, hsa-miR-450a-1-3p, hsa-miR-6791-3p, hsa-miR-769-5p, hsa-miR-378a-5p, hsa-miR-3149, hsa-miR-6754-3p, hsa-miR-3613-5p, hsa-miR-6828-3p, hsa-miR-4432, hsa-miR-551b-5p, hsa-miR-589-3p, hsa-miR-4769-3p, hsa-miR-212-5p, hsa-miR-5189-5p, hsa-miR-6872-3p,
hsa-miR-4517, hsa-miR-506-3p, hsa-miR-155-5p, hsa-miR-32-5p, hsa-miR-552-5p, hsa-miR-383-3p, hsa-miR-3611, hsa-miR-3714, hsa-miR-4747-5p, hsa-miR-23b-3p, hsa-miR-452-3p, hsa-miR-5193, hsa-miR-4421, hsa-miR-31-5p, hsa-miR-149-5p, hsa-miR-30c-5p, hsa-miR-3689c, hsa-miR-4772-3p, hsa-miR-4479, hsa-miR-1827, hsa-miR-27b-3p, hsa-miR-6499-3p, hsa-miR-6799-5p, hsa-miR-4457, hsa-miR-6785-5p,
hsa-miR-1343-5p, hsa-miR-330-3p, hsa-miR-4757-3p, hsa-miR-7-2-3p, hsa-miR-7160-5p, hsa-miR-30c-1-3p, hsa-miR-183-3p, hsa-miR-365b-5p, hsa-miR-759, hsa-miR-6732-3p, hsa-miR-495-3p, hsa-miR-205-5p, hsa-miR-129-5p, hsa-miR-1290, hsa-miR-6083, hsa-miR-6890-3p, hsa-miR-3940-3p, hsa-miR-3160-3p, hsa-miR-4680-5p, hsa-miR-302f, hsa-miR-665, hsa-miR-6838-5p, hsa-miR-5692a, hsa-miR-6759-5p, hsa-miR-7977,
hsa-miR-93-5p, hsa-miR-548m, hsa-miR-4682, hsa-miR-20a-5p, hsa-miR-593-5p, hsa-miR-6881-3p, hsa-miR-7854-3p, hsa-miR-5693, hsa-miR-670-5p, hsa-miR-548av-3p, hsa-miR-1179, hsa-miR-324-5p, hsa-miR-7162-3p, hsa-miR-30e-5p, hsa-miR-7111-3p, hsa-miR-5590-5p, hsa-miR-4317, hsa-miR-6752-3p, hsa-miR-6888-5p, hsa-miR-342-3p, hsa-miR-3942-3p, hsa-miR-541-3p, hsa-miR-4749-5p, hsa-miR-370-3p, hsa-miR-6864-3p,
hsa-miR-335-5p, hsa-miR-3692-3p, hsa-miR-192-5p, hsa-miR-4252, hsa-miR-3192-5p, hsa-miR-876-5p, hsa-miR-346, hsa-miR-6773-3p, hsa-let-7b-3p, hsa-miR-92a-3p, hsa-miR-6513-3p, hsa-miR-4718, hsa-miR-7106-5p, hsa-miR-612, hsa-miR-33b-5p, hsa-miR-410-3p, hsa-miR-548u, hsa-miR-301b-3p, hsa-miR-1185-2-3p, hsa-miR-6747-3p, hsa-miR-339-5p, hsa-miR-6808-5p, hsa-let-7f-1-3p, hsa-miR-3652, hsa-miR-6893-5p,
hsa-miR-371a-5p, hsa-miR-95-5p, hsa-miR-585-5p, hsa-miR-93-3p, hsa-miR-6893-3p, hsa-miR-4284, hsa-miR-649, hsa-miR-4789-5p, hsa-miR-4539, hsa-miR-3150a-3p, hsa-miR-326, hsa-miR-548aj-3p, hsa-miR-4723-3p, hsa-miR-520g-3p, hsa-miR-6868-5p, hsa-miR-331-3p, hsa-miR-4277, hsa-miR-3188, hsa-miR-4769-5p, hsa-miR-873-5p, hsa-miR-4477a, hsa-miR-526b-3p, hsa-miR-1266-3p, hsa-miR-194-5p, hsa-miR-4478,
hsa-miR-208a-5p, hsa-miR-124-3p, hsa-miR-1234-3p, hsa-miR-6128, hsa-miR-4446-3p, hsa-miR-320a-3p, hsa-miR-3118, hsa-miR-15a-5p, hsa-miR-6807-5p, hsa-miR-4439, hsa-miR-6768-3p, hsa-miR-139-3p, hsa-miR-589-5p, hsa-miR-6886-3p, hsa-miR-4700-5p, hsa-miR-548aa, hsa-miR-1246, hsa-miR-554, hsa-miR-302c-3p, hsa-miR-542-3p, hsa-miR-193a-3p, hsa-miR-8063, hsa-miR-4668-3p, hsa-miR-106b-3p, hsa-miR-3187-5p,
hsa-miR-340-3p, hsa-miR-6799-3p, hsa-miR-766-3p, hsa-miR-3163, hsa-miR-1185-1-3p, hsa-miR-6880-5p, hsa-miR-7-1-3p, hsa-miR-3672, hsa-miR-329-5p, hsa-miR-4768-3p, hsa-miR-1976, hsa-miR-302d-5p, hsa-miR-610, hsa-miR-6504-3p, hsa-miR-4679, hsa-miR-382-5p, hsa-miR-4298, hsa-miR-1298-5p, hsa-miR-6788-5p, hsa-miR-548p, hsa-miR-6824-3p, hsa-miR-186-5p, hsa-miR-8073, hsa-miR-181a-5p, hsa-miR-942-5p,
hsa-miR-219b-3p, hsa-miR-4733-3p, hsa-miR-597-3p, hsa-miR-223-5p, hsa-miR-4773, hsa-miR-513b-5p, hsa-miR-5589-5p, hsa-miR-6730-3p, hsa-miR-8068, hsa-miR-3689a-3p, hsa-let-7c-3p, hsa-miR-7159-3p, hsa-miR-144-3p, hsa-miR-3183, hsa-let-7e-5p, hsa-miR-4463, hsa-miR-548d-3p, hsa-miR-520d-3p, hsa-miR-6883-5p, hsa-miR-330-5p, hsa-miR-5690, hsa-miR-3164, hsa-miR-130a-5p, hsa-miR-1281, hsa-miR-4731-5p,
hsa-miR-6731-5p, hsa-miR-501-5p, hsa-miR-6512-3p, hsa-miR-4797-5p, hsa-miR-3154, hsa-miR-125a-3p, hsa-miR-6071, hsa-miR-202-5p, hsa-miR-490-5p, hsa-miR-744-5p, hsa-miR-652-3p, hsa-miR-3666, hsa-miR-34a-3p, hsa-miR-4778-3p, hsa-miR-606, hsa-miR-221-3p, hsa-miR-6792-5p, hsa-miR-372-3p, hsa-miR-1270, hsa-miR-548x-3p, hsa-miR-218-5p, hsa-miR-377-5p, hsa-miR-1261, hsa-miR-22-3p, hsa-miR-3668,
hsa-miR-219a-2-3p, hsa-miR-661, hsa-miR-4719, hsa-miR-5580-3p, hsa-miR-511-3p, hsa-miR-6778-5p, hsa-miR-301a-3p, hsa-miR-579-3p, hsa-miR-4637, hsa-miR-1910-5p, hsa-miR-654-5p, hsa-miR-4722-3p, hsa-miR-2053, hsa-miR-6770-5p, hsa-miR-92b-5p, hsa-miR-647, hsa-miR-625-3p, hsa-miR-3615, hsa-miR-6892-3p, hsa-miR-5008-3p, hsa-miR-7847-3p, hsa-miR-3199, hsa-miR-2467-3p, hsa-miR-3190-5p, hsa-miR-942-3p,
hsa-miR-4501, hsa-miR-4727-5p, hsa-miR-6505-5p, hsa-miR-3173-5p, hsa-miR-4745-3p, hsa-miR-1-3p, hsa-miR-548g-3p, hsa-miR-517b-3p, hsa-miR-508-5p, hsa-miR-466, hsa-miR-6776-3p, hsa-miR-760, hsa-miR-6875-3p, hsa-miR-329-3p, hsa-miR-6775-5p, hsa-miR-4265, hsa-miR-5007-3p, hsa-miR-3685, hsa-miR-6506-3p, hsa-miR-4695-5p, hsa-miR-938, hsa-miR-5196-5p, hsa-miR-6820-3p, hsa-miR-23c, hsa-miR-583,
hsa-miR-504-5p, hsa-miR-4668-5p, hsa-miR-6134, hsa-miR-6779-5p, hsa-miR-4648, hsa-miR-4999-3p, hsa-miR-603, hsa-miR-19a-3p, hsa-miR-1295b-3p, hsa-miR-548t-3p, hsa-let-7b-5p, hsa-miR-517c-3p, hsa-miR-520a-3p, hsa-miR-518c-5p, hsa-miR-375-3p, hsa-miR-6822-3p, hsa-miR-4641, hsa-miR-6829-3p, hsa-miR-1225-3p, hsa-miR-660-5p, hsa-miR-24-3p, hsa-miR-4533, hsa-miR-367-5p, hsa-miR-5197-5p, hsa-miR-888-3p,
hsa-miR-7161-5p, hsa-miR-6742-3p, hsa-miR-10a-5p, hsa-miR-4254, hsa-miR-4438, hsa-miR-6785-3p, hsa-miR-3185, hsa-miR-4643, hsa-miR-642a-3p, hsa-miR-4659a-3p, hsa-miR-202-3p, hsa-miR-6780a-5p, hsa-miR-6720-5p, hsa-miR-30a-3p, hsa-miR-302b-5p, hsa-miR-4295, hsa-miR-767-5p, hsa-miR-5696, hsa-miR-497-5p, hsa-miR-4672, hsa-miR-412-5p, hsa-miR-548bb-3p, hsa-miR-1278, hsa-miR-99a-5p, hsa-miR-8485,
hsa-miR-7151-3p, hsa-miR-5699-3p, hsa-miR-4476, hsa-miR-30d-3p, hsa-miR-4311, hsa-miR-4701-3p, hsa-miR-620, hsa-miR-2682-3p, hsa-miR-1233-3p, hsa-miR-1276, hsa-miR-8087, hsa-miR-328-5p, hsa-miR-98-3p, hsa-miR-4687-3p, hsa-miR-6857-3p, hsa-miR-6835-3p, hsa-miR-548as-3p, hsa-miR-660-3p, hsa-miR-7846-3p, hsa-miR-1248, hsa-miR-3139, hsa-miR-6511a-5p, hsa-miR-454-3p, hsa-miR-15b-5p, hsa-miR-1539,
hsa-miR-1307-3p, hsa-miR-30d-5p, hsa-miR-4305, hsa-miR-337-3p, hsa-miR-323a-3p, hsa-miR-150-3p, hsa-miR-548ae-3p, hsa-miR-708-5p, hsa-miR-4755-5p, hsa-miR-5100, hsa-miR-4789-3p, hsa-miR-221-5p, hsa-miR-6827-3p, hsa-miR-873-3p, hsa-miR-6842-3p, hsa-miR-3191-5p, hsa-miR-4699-5p, hsa-miR-302b-3p, hsa-miR-17-5p, hsa-miR-5580-5p, hsa-miR-764, hsa-miR-149-3p, hsa-miR-4659b-3p, hsa-miR-1228-5p, hsa-miR-421,
hsa-miR-6737-3p, hsa-miR-4536-5p, hsa-miR-5088-3p, hsa-miR-4531, hsa-miR-646, hsa-miR-877-3p, hsa-miR-517a-3p, hsa-miR-197-3p, hsa-miR-6840-3p, hsa-miR-499a-5p, hsa-miR-4794, hsa-miR-6506-5p, hsa-miR-5000-5p, hsa-miR-485-5p, hsa-miR-187-5p, hsa-miR-6503-3p, hsa-miR-6790-3p, hsa-miR-6880-3p, hsa-miR-1277-5p, hsa-miR-648, hsa-miR-181c-5p, hsa-miR-7109-5p, hsa-miR-4282, hsa-miR-6878-5p, hsa-miR-190a-3p,
hsa-miR-7158-3p, hsa-miR-6867-5p, hsa-miR-222-3p, hsa-miR-5088-5p, hsa-miR-655-5p, hsa-miR-373-3p, hsa-miR-1296-5p, hsa-miR-3689f, hsa-miR-6516-3p, hsa-miR-106b-5p, hsa-miR-302e, hsa-miR-22-5p, hsa-miR-6809-3p, hsa-miR-5006-3p, hsa-miR-4715-3p, hsa-miR-1243, hsa-miR-206, hsa-miR-5094, hsa-miR-4522, hsa-miR-4753-3p, hsa-miR-130b-3p, hsa-miR-134-5p, hsa-miR-485-3p, hsa-miR-195-5p, hsa-miR-505-3p,
hsa-miR-4638-5p, hsa-miR-20b-5p, hsa-miR-8070, hsa-miR-106a-5p, hsa-miR-505-5p, hsa-miR-4706, hsa-miR-6845-3p, hsa-miR-1285-3p, hsa-miR-184, hsa-miR-3689b-5p, hsa-miR-215-5p, hsa-miR-96-5p, hsa-miR-548ac, hsa-miR-6871-3p, hsa-miR-510-5p, hsa-miR-4786-5p, hsa-miR-1291, hsa-miR-203b-3p, hsa-miR-6775-3p, hsa-miR-16-1-3p, hsa-miR-371b-3p, hsa-miR-8057, hsa-miR-4724-5p, hsa-miR-193b-3p, hsa-miR-4308,
hsa-miR-208b-5p, hsa-miR-4511, hsa-miR-6759-3p, hsa-miR-3913-5p, hsa-miR-365a-5p, hsa-miR-30a-5p, hsa-miR-6736-5p, hsa-miR-2117, hsa-miR-6884-5p, hsa-miR-503-5p, hsa-miR-6825-5p, hsa-miR-8066, hsa-miR-4649-3p, hsa-miR-640, hsa-miR-6887-5p, hsa-miR-3689b-3p, hsa-miR-6824-5p, hsa-miR-3120-5p, hsa-miR-6795-5p, hsa-miR-642b-3p, hsa-miR-29a-3p, hsa-miR-3137, hsa-miR-539-3p, hsa-miR-636, hsa-miR-6844,
hsa-miR-18a-3p, hsa-miR-2276-5p, hsa-miR-28-3p, hsa-miR-493-3p, hsa-miR-3945, hsa-miR-6860, hsa-miR-3910, hsa-miR-613, hsa-miR-128-3p, hsa-miR-181a-3p, hsa-miR-4663, hsa-miR-16-5p, hsa-miR-6070, hsa-miR-5683, hsa-miR-548ay-3p, hsa-miR-1302, hsa-miR-4430, hsa-miR-4444, hsa-miR-6510-3p, hsa-miR-4524a-5p, hsa-miR-1262, hsa-miR-3175, hsa-miR-625-5p, hsa-miR-148b-3p, hsa-miR-668-3p,
hsa-miR-29b-3p, hsa-miR-4635, hsa-miR-3664-5p, hsa-miR-490-3p, hsa-miR-4728-5p, hsa-miR-6885-5p, hsa-miR-3136-5p, hsa-miR-412-3p, hsa-miR-3122, hsa-miR-577, hsa-miR-3674, hsa-miR-5585-3p, hsa-miR-512-5p, hsa-miR-4524a-3p, hsa-miR-4513, hsa-miR-196a-3p, hsa-miR-512-3p, hsa-miR-6819-3p, hsa-miR-664a-5p, hsa-miR-7851-3p, hsa-miR-3662, hsa-miR-26a-5p, hsa-miR-6086, hsa-miR-615-3p, hsa-miR-5011-5p,
hsa-miR-320e, hsa-miR-6817-5p, hsa-miR-1304-3p, hsa-miR-3689e, hsa-miR-6876-5p, hsa-miR-1260b, hsa-miR-544a, hsa-miR-890, hsa-miR-181b-5p, hsa-miR-6783-5p, hsa-miR-2113, hsa-miR-100-5p, hsa-miR-3169, hsa-miR-1323, hsa-miR-6741-3p, hsa-miR-198, hsa-miR-1-5p, hsa-miR-1538, hsa-miR-520h, hsa-miR-548ap-3p, hsa-miR-33a-3p, hsa-miR-1233-5p, hsa-miR-5682, hsa-miR-496, hsa-miR-6877-3p,
hsa-miR-3929, hsa-miR-6515-3p, hsa-miR-3941, hsa-miR-302d-3p, hsa-miR-1267, hsa-miR-6851-5p, hsa-miR-520b-3p, hsa-miR-4434, hsa-miR-7976, hsa-miR-3158-3p, hsa-miR-6849-3p, hsa-miR-146b-3p, hsa-miR-769-3p, hsa-miR-5688, hsa-miR-4487, hsa-miR-5703, hsa-miR-1273h-5p, hsa-miR-6763-5p, hsa-miR-548aq-3p, hsa-miR-558, hsa-miR-939-3p, hsa-miR-5090, hsa-miR-578, hsa-miR-5089-5p, hsa-miR-4728-3p,
hsa-miR-4765, hsa-miR-1245b-3p, hsa-miR-6516-5p, hsa-miR-5589-3p, hsa-miR-6513-5p, hsa-miR-6507-5p, hsa-miR-4722-5p, hsa-miR-539-5p, hsa-miR-28-5p, hsa-miR-887-5p, hsa-miR-548e-5p, hsa-miR-548h-3p, hsa-miR-4322, hsa-miR-548v, hsa-miR-30e-3p, hsa-miR-1910-3p, hsa-miR-1247-3p, hsa-miR-3612

microRNA set: negative regulation of telomere maintenance via telomerase (GO:0032211)
